Organism: Caenorhabditis elegans
Source: WormBase phenotype annotations

Genes whose perturbation gives this phenotype (11):
- arl-13 (ADP-ribosylation factor-like protein 13B): (allele) WBPaper00036362
- che-14 (SSD domain-containing protein): (allele) WB:WBVar00144429
- che-3 (Cytoplasmic dynein 2 heavy chain 1): (allele) WBPaper00000503
- dyf-13 (Intraflagellar transport protein 56 homolog): (allele) WBPaper00026666
- ham-1 (Stork-head box protein ham-1): (allele) WBPaper00001105
- lin-17 (Frizzled-4): (allele) WBPaper00002543
- moag-4 (Modifier of protein aggregation 4): (allele) WBPaper00036362
- pop-1 (Protein pop-1): (RNAi) WBPaper00005116
- T23G4.128: (allele) WB:WBVar00000593
- tlp-1 (Zinc finger protein tlp-1): (allele) WB:WBVar00000593
- W10C8.17 (ncRNA): (RNAi) WBPaper00005116

Further genes annotated to more specific terms (18):
apr-1, bar-1, bro-1, ceh-14, ceh-22, egl-27, gon-14, gon-16, lin-35, lin-37, lin-9, lit-1, nhr-25, oac-48, rnt-1, sys-1, tcl-2, wrm-1

Phenotype: phasmid neuron morphology variant
Animals exhibit variations in the quantity, structure or organization of the components of the neuronal cells of the phasmid sensillum, from that observed in control animals. In C. elegans, these neurons are commonly assayed by dye-filling experiments using FITC, DiI or DiO.
Identifier: WBPhenotype:0000257
Parent terms: is a amphid phasmid neuron morphology variant
Child terms with annotated genes: phasmid neuron dye filling defect (21)
